# positive regulation of macrophage chemotaxis

Organism: Sus scrofa
Source: Gene Ontology annotations
Aspect: biological process
Evidence codes: IBA biological aspect of ancestor; IEA electronic annotation; ISS sequence or structural similarity

Any process that increases the rate, frequency or extent of macrophage chemotaxis. Macrophage chemotaxis is the movement of a macrophage in response to an external stimulus.

Genes annotated directly (6):
- MSTN (myostatin): involved in, ISS; IEA
- LOC100737180 (C-X-C motif chemokine 17): involved in, IBA
- TNFSF18 (TNF superfamily member 18): involved in, IBA
- LOC110260995 (C-X-C motif chemokine 17-like): involved in, IBA
- AKIRIN1 (akirin 1): involved in, IBA; IEA
- CMKLR1 (chemerin chemokine-like receptor 1): involved in, IBA; IEA

Genes annotated directly: involved in, IEA (5):
C5AR1, CSF1, MDK, RARRES2, C3AR1

Identifier: GO:0010759
Parent terms: is a positive regulation of leukocyte chemotaxis; is a regulation of macrophage chemotaxis; is a regulation of granulocyte chemotaxis; is a positive regulation of macrophage migration
Regulates: positively regulates macrophage chemotaxis
